# TG(18:1(11Z)/22:4(7Z,10Z,13Z,16Z)/18:3(9Z,12Z,15Z))

Organism: Homo sapiens
Source: Harmonizome dataset HMDB Metabolites of Enzymes
Set type: metabolite
Association: protein-metabolite associations by manual literature curation
Measurement: association by literature curation

Genes (34):
APOA1 APOA4 APOA5 APOB APOC3 APOE CD36 CEL CES1 CETP CPT1A CPT1B CPT2 DGAT1 DGAT2 LIPA LIPC LIPE LIPF LIPG LPL MGLL MOGAT1 MOGAT2 MOGAT3
MTTP P4HB PLB1 PNLIP PNLIPRP1 PNLIPRP2 PNPLA3 PNPLA4 SLC27A1

Link: http://www.hmdb.ca/metabolites/HMDB49527
